N-methylnicotinate transport
Arabidopsis thaliana, Gene Ontology annotations

The directed movement of a N-methylnicotinateacetate into, out of or within a cell, or between cells, by means of some agent such as a transporter or pore.

Identifier: GO:2001143
Parent terms: is a quaternary ammonium group transport
Aspect: biological process
Evidence codes: IDA direct assay

Genes annotated directly (1):
- NiaP (Major facilitator superfamily protein): acts upstream of or within, IDA PMID:21953179
